Organism: Caenorhabditis elegans
Source: WormBase phenotype annotations

Genes whose perturbation gives this phenotype (7):
- cam-1 (Tyrosine-protein kinase receptor cam-1): (allele) WBPaper00035405
- cfz-2 (Frizzled-2): (allele) WBPaper00035405
- cwn-2 (Protein Wnt-2): (allele) WBPaper00035405
- dig-1 (Mesocentin): (allele) WBPaper00003665
- sax-3 (Protein sax-3): (allele) WBPaper00035405
- sax-7 (Fibronectin type-III domain-containing protein;Neuroglian): (allele) WBPaper00003665
- vps-35 (Vacuolar protein sorting-associated protein 35): (allele) WBPaper00038522

Phenotype: nerve ring development variant
Variations in the progression of the major zone of overlapping axons in the head, which encircles the isthmus of the pharynx to form a tightly packed ring-like structure on the outside of the pharynx, over time from an initial condition to a later condition compared to control animals.
Identifier: WBPhenotype:0000883
Parent terms: is a neuropil development variant
